UTF1 (Homo sapiens): relations recorded in curated interaction databases

UTF1 interacts with ATF2 (BioGRID/HPRD) [PMID 9524124]; SOX10 (HPRD) [PMID 16582099]; SOX8 (HPRD) [PMID 16582099]; TAF1 (BIND) [PMID 12808131]; TRIP10 (IntAct/BioGRID) [PMID 32296183]; TSKS (IntAct/BioGRID) [PMID 28514442, 33961781].